Organism: Homo sapiens
Source: DisGeNET, all sources
Class: Sign or Symptom

Score below 0.1, mostly text-mined (8):
IL13, C5, C5AR1, CHRM1, GSN, IL4, STAT6, SYK

Disease: Airway constriction
UMLS: C0231818
